PMC10022194-12957 2022 2836 MOESM1 ESM.xlsx-down-regulated-Table S1 Down-regulated And Up-Regulated Differentially Expressed Genes In Three Cohorts
Homo sapiens, Enrichr library Rummagene signatures

Study: PMC10022194
Set type: gene sets mined from supplementary tables of open-access papers
Resource: https://rummagene.com/

Labelled up (1447):
ZDHHC2, NAV2, SFTPA1, RNF212B, DOC2B, ATP12A, SREBF2, ARHGEF15, FAM171A1, VSTM4, FAM162B, DCHS1, TRMT10A, RET, ITLN2, SMIM10L2A, KIAA0040, SLC30A8, RAET1E, SOX5, PROZ, HSPB7, NTRK3, TOB2, GPRC5B,
SMIM24, REEP6, GAS2, NOS3, OPCML, ACSL4, TNMD, AGXT, NEGR1, AGRP, TBC1D30, TENT5B, KRT6C, NRG4, AGBL4, ARHGEF26, GLTPD2, FAM241A, CA2, LIPE, SGK2, KNL1, MYLK3, MANEA, NUAK2,
EPX, GYPA, NOTUM, LHFPL6, MYOZ1, PTX3, LYRM7, LIPM, TFAP2A, ATP1B2, MYO10, UGT2B17, RASL10B, OLFML3, GDPD2, ZYG11A, OTOGL, KCNJ3, PRSS22, PRODH2, SCN7A, APLNR, SELP, MGAT3, IL11,
ANGPTL1, SCARA5, FXYD6, ESPN, IRAG1, ERICH4, PIGH, PDE1A, BSND, SPRR2D, MEOX1, CST9L, PFKFB1, CLEC18A, GRIP2, COL26A1, TNNT2, CACNA1H, GPR146, AK4P3, UGT2B28, PLPP4, APLN, CAND2, SOX17,
ANO2, NCKAP5, AVPR1A, AVPR2, DHH, ABCD2, PDE4B, NDNF, LRRN3, ZNF423, EDDM3B, TMIGD1, CRIM1, SYT1, CR1, ARID5B, SIK1, KIRREL2, C5AR2, MMRN1, LSMEM2, UGT1A8, IYD, HEG1, MTNR1A,
CEACAM21, KLRG2, HFM1, RAET1L, USP46, ST8SIA5, F13A1, GPAT3, GPBAR1, WNT6, NT5C1A, ITPKB, CYP1A1, APOC3, ADGRL3, LY6K, ACKR2, SPTB, FLRT2, MFSD6L, PGR, SMOC2, EXOC3L1, ADGRF5, SNX18,
DDN, GREM1, ABHD17C, CNNM2, NEURL1, SMOC1, CPT1C, BCAS1, LIX1, CYP8B1, KRT13, ADRA2B, DPT, SLC5A12, OGN, SACK1D, MMRN2, DNAJC11, TDRD5, JAM3, OXGR1, GPRASP1, ALDH3B2, SLC30A2, SSTR2,
EYA4, GAS1, JUNB, CLEC14A, GYPE, MYCT1, LEFTY2, TMTC1, CITED1, KBTBD12, SERTAD1, KDM5D, FOLR2, GIMAP6, GRAP, SPRR2E, KLHL3, NR4A2, CNDP1, WNT7B, FOXF1, GABRB3, FMN2, ADRA2A, PGPEP1L,
CFAP45, NCCRP1, CNTFR, RORB, OVOL1, ROBO4, KCNAB1, KCNH6, CCDC121, BMPR1B, CCDC152, PNLDC1, NHERF2, CTSV, EPHX4, PRXL2A, FAM89A, EFCAB14, GC, EGFLAM, LYVE1, USP9Y, ARHGEF17, ATP6V1G2, IDH2,
PTGIR, RIPOR3, FBLN1, SCUBE1, DLC1, ARHGEF3, LGI2, FLRT1, ITGA10, KRT4, PNOC, CFHR2, RRH, NPY5R, DPYS, NKAPL, ECEL1, SLC16A7, TMPRSS3, CHD5, PLCXD3, GRAMD1B, IGSF11, PAQR7, GPT,
CACNA1E, PBX1, KIAA1191, TRAPPC10, MYOM1, UGT2B11, STX19, HPSE2, ATF3, TSPYL5, FAHD2B, HOXB5, FYB2, FGF18, PRRG2, HACE1, HMCN1, CORIN, SH2D3C, GDNF, LRRC10B, CFAP73, RGMA, RALBP1, LRIT3,
ENOX1, SMAD6, NUGGC, UGT2B7, B4GALNT2, VIPR1, CGA, TNS4, SP4, N4BP3, TYRO3, PRDM16, H1-0, KANK4, SHISA6, GIMAP8, CACNA2D2, GRIN2A, GSTA5, NANOS1, RUNX1T1, INSYN2B, ART4, ACSBG2, UGT3A2,
FER1L6, ARHGAP6, TMEM52, TRARG1, SPARCL1, MAGEH1, RASIP1, ADH4, TAL1, TOX, GIMAP5, GPRC6A, HMX2, TPD52, PRMT9, CACHD1, CBARP, GJB1, CKMT2, PI16, PRLR, C1QTNF2, CTSL, HS6ST1, RGCC,
EPM2A, CNTN1, PRKCE, MN1, CA10, PGM5, FAT2, ABO, SERINC5, TMSB4X, SLC7A1, PPP1R14A, STOX1, DACT1, TACC1, MPC1, ITGA1, ARID3A, SLC16A10, TOMM20L, NUPR2, EMID1, SMIM10L2B, HSPB9, FAM110D,
RNF224, L2HGDH, KLHL33, DCPS, SLC6A17, ZCWPW2, FAM131B, IL33, LIMS2, NR1I3, MAPK4, TMEM106A, INSYN1, UGT1A10, EDNRA, PALM2AKAP2, EIF1AY, NLRP7, KCNN2, ZNF841, SARDH, ZBTB21, TMEM178A, ARL4D, DNAJC16,
CYP2B6, PADI2, PCDH7, SLC45A4, NBEAL1, MYO3B, GYPB, OSBPL6, CNGA1, CREM, FLT4, WNT10A, SPAAR, WWC2, PPP1R36, TPPP3, NECTIN4, SLC6A19, ULBP3, INPP4B, MPP7, KRT14, ADAMTSL3, ARMH4, ENTPD3,
SLC9A4, MAGI1, SORD, SUSD3, TINCR, PLPP3, ARC, THBS1, GDF7, GFRA3, LINGO2, DENND2A, RHBG, PM20D1, ARL15, CPNE6, HTR1B, GASK1A, ASB5, FOXA3, MIB1, EMP2, AMPH, SMIM5, DBH,
DIPK2B, RBBP8NL, TMEM35A, TMEM266, NALCN, CRISP2, CLDN20, SLC5A4, CCDC88C, FUT2, SCN3A, PTPN13, LY6L, THBD, SOX18, ASB9, NAP1L2, ST3GAL4, ARAP3, CHRDL1, PINLYP, CHAC1, DHDH, DIPK1B, SPTSSB,
HGF, EPB41L4B, USHBP1, GSTM5, MRGPRF, HSPB6, VIL1, PLCE1, SPSB4, CLNK, STRA6, HSPB3, SLC34A3, PRR35, HIF3A, GSTA1, RIOX2, EGFL6, LEPR, RPRM, MOB1B, GRAPL, JCAD, PNPLA3, DMGDH,
SLC25A47, RTL5, CAMK1G, MGAT5, UNCX, PLPPR1, KRTAP5-4, GALNT18, SOX7, LSAMP, MCF2, DES, PLPP1, SLC15A2, TBL1Y, ITGA9, FXYD3, KDF1, SAMD11, LRCOL1, RANBP3L, GSTT2, ACOT12, ADRA1D, TCF24,
GMNC, LMTK1, DUSP15, LMO3, WDFY2, NWD1, STRIT1, SMIM10, ROBO2, KCNA5, ADGRD1, MCC, FRG2B, SPRR2G, NOTCH4, NRGN, XK, NUDT11, CYP4A11, CD302, DEPTOR, PPM1K, MBOAT1, PRKN, ITPR2,
LTBP4, SEMA4A, FMO3, ANKRD35, AASS, GCOM1, TTR, TFF1, KCTD8, SHBG, TBC1D13, GPR3, AP1M2, CYP4B1, NYAP1, UGT3A1, PCDH17, KL, MEDAG, INPP5J, ARHGAP23, PAQR8, ARFGEF3, ANKRD65, FGD5,
KCNQ1, GDF3, JHY, KLHL15, OLIG1, SLC29A2, PRKG1, CCL8, LGI4, KLK7, BAHCC1, SCUBE3, UGT2B4, CCL11, ABCA4, PALMD, RSPO3, DPP6, GJA5, TMEM88, TANC1, MYCN, FOLR3, CST9, ALX1,
SUSD4, ADGRF3, GRIK5, NTS, KRTAP5-10, THSD7B, TMPRSS13, FAM184A, F2R, CLEC18C, MAFF, ACOT4, PLIN1, KCTD15, DEFB1, ACSL6, IGFBP1, SEMG1, GJA3, JPH4, PROM2, TMEM164, BMP5, SLC52A3, EBF2,
RASGRF2, ZNF704, SORL1, SNX25, GRIA3, PER3, TTC38, B3GALT2, ZNF878, TCF4, NEURL1B, SSBP3, CYP2E1, APOM, HRC, VWA5B1, SYNE3, CLDN11, TNXB, SLC14A2, DLGAP2, NAALADL2, HECW1, MTURN, ADCY1,
NR0B2, PLXNA4, ASPNAT, RNF144A, CBLN2, LMOD1, SFTPA2, ADGRB3, KCNK10, WNT9B, SLC6A18, PEBP4, CLCNKA, SHOC1, PPP1R12B, LAD1, TESMIN, HCAR1, GGH, ZNF804B, TRPV6, WSCD2, GPR17, TEK, SORCS3,
AQP4, TRIM50, ST8SIA6, WNT11, DEGS2, HS3ST3A1, SYT9, PYGM, SLC25A15, CPT1A, SLC5A11, TIMP4, BCL2L10, KSR2, LONRF2, DUSP26, DNASE1, TCIM, KRTAP5-7, CDKN2AIP, ERBB4, CALCR, NTN1, GALNT17, ARHGAP20,
PRELP, NUDT10, NUDT4, ACER2, SULT1B1, ANO3, CYP3A43, ZFYVE9, IGSF9, STUM, PTCH1, NTF3, RXFP1, KLHDC8A, FBXL22, DNMT3L, SIX4, DNMBP, GALNT15, CALHM5, SH3GL3, EIF1AX, TMEM25, REM1, AARD,
PTGER1, ACOT6, RFTN2, RIMBP2, TAMALIN, DOK6, WNK3, CCDC186, GASK1B, SLC16A12, KIF26A, SVEP1, BTC, TBX3, SCN2B, CLDN5, ISM2, CKM, SIDT1, LGSN, APBB2, ASPN, SLC38A3, SYTL5, TTPA,
PIK3C2A, VSIG2, TSHZ3, CCSER1, TUBAL3, LURAP1, CASTOR1, MYOM2, HBEGF, SLC12A1, ADH1A, LIN52, USP2, SLC16A2, ZNF880, RNF186, CPXM1, PLA2G4F, TRPC4, OVOL2, SPRR3, PALS1, UTRN, TACR1, CDC42EP2,
FAM184B, TNXA, TMEM132C, FAM180A, CCBE1, CNN1, FOSB, NIPAL1, GLIPR1L2, RXRA, FAM43B, CFTR, NRK, MYMX, FOXI2, CRABP1, KIAA1549L, SLC45A1, CLDN14, BLNK, LGR5, PRODH, PFN3, SNCAIP, PROX1,
PLA2G12B, APOD, DEPDC1B, USP13, EFCC1, IGFALS, TP53I11, DDX3Y, MAGI3, CCDC8, PIK3C2G, INKA2, CLEC18B, GRM1, DGKI, MNS1, ATP1B1, RASSF10, DLX3, PTPN4, RBP2, NR5A2, MELTF, SLC25A42, VDR,
INMT, PTGS2, SLC2A12, CTIF, SLC4A11, CAPN8, CYS1, PCOLCE2, SORCS2, COL4A6, FGL2, KLHL32, CCDC181, NTRK1, IBA57, RTL4, SLC8A1, ASPG, KCNJ12, GCGR, LBP, PNMT, CACNB4, SLC13A2, CCDC178,
HELT, WNK1, HMCN2, IQCN, ITLN1, COL28A1, JAM2, FHL5, BTG2, SIGLEC10, POLR2M, WASF3, PLEKHD1, TRIP11, NXPH2, USP44, BNIPL, FAM13C, COL24A1, SHC3, PRKAA2, BRPF3, GIMAP1, PARD6G, SLC25A25,
GSTM1, ASPDH, RDH8, ITM2A, CHP2, VGLL3, HOXD8, KAT2B, CAVIN2, SPRR2B, DLG2, OIT3, PCDH9, TOM1L2, PYY3, FOXD2, VAT1L, NOS2, RAPGEF4, SPRR1A, KCNE1, FGF7, PKNOX2, THSD1, IVNS1ABP,
SPRR2A, SOWAHC, FGD3, CPN2, SLC4A1, IRF2BPL, CPXM2, SNAI1, PCDH1, C1QTNF7, HSPA12B, PYY, NTNG1, MAP6, CA8, SHPRH, NTSR1, SLIT3, TMEM52B, EGR2, HAS2, MPP2, SELENOP, MAP4K3, GSTA2,
ZBTB16, TPPP2, IL17RE, DDR2, GSTT2B, SIAH3, SYNDIG1, CALCA, WNT8B, CCL23, HCAR2, AFP, GLOD5, DNM3, MOGAT2, EPHB3, GAS6, EMX1, CPNE5, UGT2B15, MPDZ, PLA2R1, HAO1, ANKRD46, GIMAP7,
COLEC11, PC, TBC1D14, HSD11B1, GAL3ST3, SYT7, RASSF8, KCNC4, RNF43, KHDRBS2, DIO2, ALAD, LIPH, ACTRT3, TBXA2R, TGFB2, PDLIM2, GFRA2, FAM181B, SALL3, LMO1, UNC5C, CPEB3, NEU4, CPEB4,
LPCAT2, PSCA, GSTA3, CCM2L, SIM1, DACT3, TESK2, TBC1D24, GREM2, LDLRAD2, HOXB9, CYP4X1, TENM2, LRRC52, DLL1, CD82, SEMG2, EFS, SOWAHA, NRIP2, RANBP2, PHF21B, TNS2, SNED1, HS6ST3,
RAMP2, PDE1C, MYMK, THSD7A, NR2F1, ULBP1, FBLN2, EAF2, CYP27B1, MEI4, COL14A1, TMEM72, KCNN3, EGR3, PINK1, PLCB1, RAB11FIP4, BCL6B, FAM234B, ZNF836, SQLE, USP53, EDDM3A, CCL15, GNG7,
KCNK13, RNF212, MYOZ2, RGN, FLT1, PDE4C, DAAM2, SHE, SERPINC1, CAMK4, FAHD2A, LRRC55, GAD1, SOX30, TRPV5, BAALC, CCL19, SLC7A9, COL19A1, NR4A3, PCDH12, LGR6, MUC6, SLC60A1, MAP3K21,
MATN2, ADRB1, SLC23A1, SELENOM, VGLL1, POU3F4, CASZ1, GABRP, SGPP1, ADH1C, ADCY4, ACOT11, SFTPB, UGT1A9, GPR4, PAMR1, PDE3A, CHRNA4, PDZRN4, HCAR3, PDE7B, PID1, CALML3, GNG8, PITPNM3,
NEXMIF, SUSD5, LTK, FOXC2, SCTR, EXPH5, FAM222A, ZFP92, ZDHHC14, ADGRF1, ATP2C2, ABCC9, CD248, RNF152, COL9A3, KCNMB2, TEF, MOCS1, FMO5, RXFP4, PON3, GJA4, NTRK2, CHRM3, SYT6,
LDLRAD4, CAB39L, OAT, PTGFR, HACD3, SLC25A34, SHCBP1, SOWAHB, CST9LP1, TM4SF5, SGSM1, TMEM238L, CYP17A1, HIP1, WEE1, CFAP95, TBC1D1, MAP3K15, SLC9A3, MYOCD, CCL21, NOS1AP, LYPD6B, DOCK9, TLN2,
GRIK2, OPHN1, LDHC, FUT2BP, IDNK, RGS16, SIGLEC16, ADRA2C, P2RY14, SPHK2, MAGI2, AOC1, SYK, EGR1, FRMD3, TTC36, HOXD11, SLC16A11, RDH12, FAM24A, SYN2, ADGRA2, PPP2R2B, SLC22A23, HSPA12A,
LHX1, CR2, SYNPO, MYBPH, CLCNKB, ZNF804A, ECSCR, SLC22A1, FSTL4, SLC7A7, FGFR2, PLXNA2, B4GALNT3, ADAMTSL1, APOH, SLC26A9, ACACB, FAT4, ANXA9, FAM24B, LDLR, UGT1A7, CLEC1A, CYP26B1, PAPPA2,
PRPS2, ST3GAL1, CWH43, DDX25, MYZAP, RASSF9, MRC1, HS3ST3B1, MTTP, BRINP3, FOXO1, C2CD4B, SLC12A2, SRARP, KIF5A, CYP39A1, MTUS1, CCN4, NYNRIN, MRLN, SLC43A1, TKFC, OVCH2, BPI, MYOC,
FRG2C, ADGRL4, TRAM1L1, IQSEC3, EPO, UGT2A1, TAL2, ADAMTS16, KCNJ18, PRIMA1, ZNF710, EDN2, AMFR, TNS3, CIPC, ENPP7, PRX, SHROOM4, GIPC3, OMD, ATP8B1, SYDE2, NLRP2, TMEM200C, RFLNB,
LDB3, CYP4F3, TMEM86A, TLE6, ESRRB, CD300LG, SCN9A, NOS1, BDKRB1, ACOX2, SOX13, MGAT4A, PGAP1, ETNK2, TMEM255B, KLK1, SPRR2F, ADGRA1, TRPM6, TENT5C, AQP5, GPR20, HS3ST6, CYP51A1, PKLR,
LZTS3, INSC, RGS5, CACNA1C, CDA, SLC36A2, VWA2, MCOLN3, CDC20B, DLL4, SLC28A2, LARGE2, KANK3, MUC13, UTY, CDH16, UBE2QL1, AMER1, ADGRV1, RGS7BP, MRAP2, ATP4B, FABP4, IL17B, SELE,
KIF5C, SLC4A8, TFAP2C, KRT6B, SFXN2, MFAP3L, CYP4A22, TSPAN2, ODAM, TFF3, PTGS1, ADAM22, CD34, TRPM3, CSF3, CLMP, ASPHD2, MEOX2, GFOD1, PKP1, DLGAP3, NUAK1, MAB21L4, AMN1, CASQ2,
FXYD6P3, EDARADD, COL13A1, ZNF518B, LRRN2, DNAH10, P2RY2, CH25H, KRT6A, CCL13, VEPH1, TSPAN5, ZNF521, ZNF267, ADTRP, S100A5, TRPV4, GABRB2, CD83, ABCG2, POU2F3, PLCH2, RPS6KA6, SLC22A13, PNPLA1,
CDH9, ACAD11, ITIH5, TMSB15A, SP5, ADAMTS17, MS4A10, SRGAP2, SSTR1, NKD1, GGACT, PRKAR2B, GCNT4, KCNG2, FNDC5, ZNF488, RHOJ, ABCA9, PTPN21, PDGFB, CCDC160, MRO, ACKR5, PIP5K1B, PACRG,
ZNF503, BCOR, NHLRC4, SVOPL, KMO, COL4A5, ULBP2, ASB15, ADAMTS8, KRTAP5-2, LHX6, SEC14L5, INSRR, ADH1B, LYPD6, SLC9A2, PDE10A, THRB, SFTPD, FUT1, RGS6, LAMA2, FAM169A, UGT2B10, RNF223,
NFASC, TRPC6, ZHX1, MSI1, CACNG4, ADIPOQ, ZNF582, PCDH18, EML6, LMX1B, STARD8, RAB3A, GATA5, GPR155, ADAMTS4, ARHGAP28, ALPL, SLC6A4, CR1L, IPCEF1, SIGLEC11, ENTREP1, CNKSR1, TNNC1, TMEM150C,
HECW2, TGM1, EPN3, AK4, SH3TC1, VSIG8, COL25A1, CDC14A, C9, NOVA2, CES3, CYP3A5, CAMK2A, PRSS35, SLC5A2, NHSL2, PPM1L, CASR, TBL1X, MARVELD2, RAET1G, POPDC1, ZNF483, FOXN1, FRMD7,
ATP1A2, AGXT2, CFHR1, FMO4, ZNF366, LRRC4, PHGDH, CRB2, LEF1, KCNIP1, UNC5B, IL33R, HEY1, RNF24, NOCT, NAGS, IGF1, SLC43A2, SYP, PCP4L1, DTX1, TMEM174, CTH, NRARP, POLN,
TPST2, APELA, CDKL1, SACK1F, SGCA, CALCRL, GPIHBP1, NAALAD2, SACK1B, MFAP2, PHACTR1, SPAG5, NES, BOC, FRG2, TNNI1, SEMA6D, FAIM2, KRTAP5-8, CPED1, GPM6A, DUSP2
